Gene list: LAMP5+ NMBR+ Layer 1 GABAergic Neuron CL0000617
Species: Homo sapiens
Database: Enrichr library Azimuth Cell Types 2021
Set type: marker genes of a cell type
Resource: https://azimuth.hubmapconsortium.org/

Genes (10):
NPNT, NDNF, PDE4B, PCDH18, NMBR, CXCL14, PRELID2, MAGI2, EPHA6, LAMP5
